Gene set: somite specification (GO:0001757)
Species: Danio rerio
Database: FishEnrichr library GO Biological Process 2018
Set type: genes annotated to a Gene Ontology biological process

Genes (16):
hes1, her1, mxtx1, mespbb, myhz1, ptprub, rbpja, mespba, ripply1, mespab, chuk, prrc1, fn1a, her7, dlc, mespaa
